Transcription factor: KMT2A (lysine methyltransferase 2A)
Species: Homo sapiens
Database: ChEA3 tissue library, endocrine glands
Content: genes co-expressed with the factor in samples of this tissue

Co-expressed genes (300):
SMG1, NF1, SMG1P3, MDN1, SCAF8, SMG1P1, ZNF782, KMT2C, ALMS1, RPAP2, KIAA1328, FAM241A, SMG1P5, AP000769.1, OMG, SON, KANSL1, ZNF460, NOTCH2, USP34, ZNF407, FER, PEAK1, ERBIN, BRWD3,
FHIP1A, BIRC6, ATXN1, NUP98, HECTD4, REST, TRRAP, ASH1L, TET2, AC008072.1, BLOC1S6, NBPF9, FAM228B, REL, MIPOL1, SMAD2, RNF169, CHD2, TMPPE, NFAT5, HIVEP2, SETX, NOTCH2NLA, NOPCHAP1, NIPBL,
MAP3K4, ASTN2, MON2, PPP6R3, ERVW-1, RBM33, TULP4, NEDD4, NBPF19, LCLAT1, BPTF, INO80D, GOLGA4, HERC1, ATF7IP, USP9X, CFAP69, ZNF808, MAML2, USP24, B4GALNT2, UBR4, VPS13D, CDK13, BDP1,
APOL4, CAPN7, DDHD1, ZNF721, LYST, DIDO1, FSIP2, QSER1, SPAG9, DYNC1H1, KDM4C, PCM1, SPEN, UBE4A, KDM6A, UBE3A, FRK, ZNF471, RP11-124L9.2, RANBP2, AC007000.10, DMXL1, ARHGAP5, UTRN, KLHL11,
BAZ2B, UBN2, KRT18P57, MYCBP2, RIC1, TASOR2, ATP8A2P2, NBPF14, CEP350, DYRK1A, EP300, RABGAP1, PLCG2, SIK3, RGPD8, TMEM45A, SZT2, NBPF10, ZNF91, PHIP, TOGARAM1, REV3L, ULK4, CHD8, ZNF644,
VPS13B, USP32, RP11-274B21.1, ODF2L, ARID1B, ZFC3H1, ANKHD1, HTR1DP1, MYSM1, OGT, AL136097.1, FNDC3B, MED13L, POTEC, SLC5A3, RASEF, TUT4, GPBP1L1, DDX18P5, KPNA5, ZNF507, DNHD1, MYO9A, TFPI, HECTD1,
INO80, HUWE1, TIGD1, SBNO1, TYRO3P, FBXW7, DOCK11, RP11-532F6.2, TP53BP1, RTTN, UHRF2, SLC68A2P, SYNE2, CHD6, SMCHD1, RELL1, AC092881.1, ERCC6, PBRM1, INTU, RALGAPA1, TRAPPC10, DDX6, FAM186B, CREBBP,
RP11-106E7.1, CPLANE1, POLR3DP1, ANKRD17, GAPVD1, SFT2D2, VPS13C, CWF19L2, AF131215.1, SP4, RP11-164H5.1, DIS3, AC002400.1, IQUB, RICTOR, BRAF, BRWD1, FNDC3A, CDHR5, DENND4C, MED13, AHNAK, TCF20, SP1, RP11-767N6.2,
MACF1, GREB1L, NRBF2P5, RP11-1070B7.3, CFLAR, SEC16A, TNKS, NCOR1, BLTP1, ZNF736, DOP1A, ZBED6, RBM15, RP11-665C16.1, PARP14, RIF1, RAPGEF2, TUT7, GCNT7, ZNF292, DNAH6, RAPGEF6, CHMP4BP1, AGO3, JMJD1C,
FRYL, ZMYM4, DCDC2B, RALGAPA2, GATAD2B, ADAM20, ANKRD20A19P, ADAMTSL3, SLC25A39P1, SLC2A3P2, CENPC, AL109923.1, SKIL, EPC1, CEP192, SYNRG, CARINH, TMEM14EP, RP11-536C10.3, WDFY3, ADGB, DDX3P1, VPS13A, ZNF354B, PRTG,
CELF1, KIAA0825, PIK3R4, PHF8, RALGAPB, AKR1B15, MORC4, FGD6, DIP2B, STARD9, UBXN7, FAT4, ADAM32, ZNF236, PIK3C2A, BRD10, RP11-793H13.12, ICE1, SHPRH, NR2C2, NPAT, AKAP13, RPL17P17, SPTLC3, PUM1,
ZKSCAN8, RABGAP1L, ATG2B, ZBTB20, FCRL5, RREB1, FCF1P5, CTD-2553L13.7, ITSN2, USP37, ZNF805, CNTRL, RIMBP3, CNOT1, FMNL3, KYNU, RGPD5, DYNAP, SACK1B, NBAS, TLK2, RP5-1041C10.3, SETBP1, BICRAL, PRELID1P3
